Organism: Homo sapiens
Source: Enrichr library Rummagene kinases
Set type: gene sets mined from supplementary tables of open-access papers
Resource: https://rummagene.com/

Genes (149):
ABCD2, ACACA, ACOT8, ACOX2, ADCY2, ADCY4, AKR1A1, AKT1, AMD1, ASAH1, ATG4C, ATM, BUB1B-PAK6, C6, C7, C8G, CAMK2D, CASP1, CD4, CDS1, CFL1, COL3A1, COX15, COX5B, CPT1B,
CR1, CR1L, CYP26B1, CYP2A13, CYP2A6, CYP2A7, CYP2C18, CYP2C19, CYP2C9, DAO, DOCK2, DPM3, E2F3, EGFR, EGLN2, EHHADH, EIF4G2, FAS, FLNA, GCDH, GLO1, GNAS, GNPTAB, GPX6, GRIA1,
GSTM4, GTF2E1, HIF1A, HLA-DQA1, HLA-DQA2, HSPA9, IDH3G, IFNA1, IFNA10, IFNA13, IFNA14, IFNA16, IFNA17, IFNA2, IFNA21, IFNA4, IFNA5, IFNA6, IFNA7, IFNA8, IGLL1, IGLL5, IL22, INPP4B, INSR,
ITGA11, ITGAV, ITGB1, ITGB3, JMJD7-PLA2G4B, KRAS, LAMA4, LLGL1, MAML2, MAP3K7, MAPK1, MAPK14, MAPK3, MAT2A, MCHR1, MT-ATP6, MT-CO3, MYL2, NAA38, NFKBIB, NME4, NOS1, NRAS, NRG2, OR6C1,
OXCT2, PAK6, PCK2, PHKA2, PIAS1, PIK3CB, PLA2G12A, PLA2G12B, PLA2G4B, PLA2G4E, PLK1, PPAT, PRIM2, PRKX, PRKY, PSMD14, RAB11FIP1, RAC1, RBX1, RFC3, RPL27A, RRM2, SCNN1A, SEPSECS, SETD1A,
SHC3, SLC8A1, SMAD2, SMURF1, SOCS4, SORD, SOS1, STX19, TPO, TRMT11, UAP1, UBE2E3, UGT1A10, UGT1A3, UGT1A4, UGT1A5, UGT1A7, UGT1A8, UGT1A9, UQCRQ, VDAC2, WNT7A, WNT8A, YWHAQ

Gene list: PMC10119310-41598 2023 33059 MOESM4 ESM.xlsx-KEGG-geneset-MAPK12 MAPK12
Study: PMC10119310
